# SW1783

Organism: Homo sapiens
Source: Harmonizome dataset Sanger Dependency Map Cancer Cell Line Proteomics
Set type: cell line
Association: gene-cell line associations by differential expression of genes across cell lines
Measurement: protein expression by mass spectrometry

cell line derived from Glioma Tumour (Cell Model Passports, SIDM01164)

Higher abundance (99):
AP2A1, AP2A2, AP2B1, AP2M1, AP2S1, ARF4, ARF5, ARF6, ARL2, ATXN2, CA9, CAB39L, CCSER2, CDC20, CLTC, CNP, COL6A1, COPB1, CRTAP, CUL4B, DNAJC3, DOCK10, DPM3, EFL1, EIF4A1,
ERAP1, ESRRB, EXOC1, EXOC4, GJA1, GNA11, GPATCH1, GPX8, GYS1, GYS2, HDAC4, HEXB, IGFBP7, ILK, ITGA5, KMT2D, KRT1, KRT75, KRT9, LDHA, LDHAL6B, MAP2K1, MBOAT7, MGAT2, NCEH1,
NUDT2, OSTC, P3H1, P4HA1, P4HA2, PAICS, PEX6, PIGR, PIK3R4, PLOD1, PLOD2, POFUT1, POLR2B, PPAT, PRCC, PRDX4, PRKACA, PRMT1, PSMB5, PSMD12, PSMD2, PSMD8, RAB11B, RAP2C, RPAP1,
RPL35A, RPP14, RSU1, SACK1H, SAMHD1, SEC11A, SEC23A, SEC24A, SMG1, SPCS3, SRD5A3, SRSF2, STBD1, STT3A, SYPL1, TAOK2, TDP1, TFRC, TGFBI, TGS1, TMEM165, TMUB1, TMX3, USP16

Lower abundance (96):
- RAB18 (RAB18, member RAS oncogene family)
- CENPH (centromere protein H)
- CDK16 (cyclin dependent kinase 16)
- GTPBP3 (GTP binding protein 3, mitochondrial)
- LAMTOR2 (late endosomal/lysosomal adaptor, MAPK and MTOR activator 2)
- RPL37 (ribosomal protein L37)
- BAZ2A (bromodomain adjacent to zinc finger domain 2A)
- TMEM65 (transmembrane protein 65)
- NELFE (negative elongation factor complex member E)
- CRELD2 (CRELD disulfide isomerase 2)
- ZNF787 (zinc finger protein 787)
- PTGR2 (prostaglandin reductase 2)
- SLC67A1 (solute carrier family 67 member 1)
- PLCB4 (phospholipase C beta 4)
- ABCC3 (ATP binding cassette subfamily C member 3)
- MYO19 (myosin XIX)
- OR52N2 (olfactory receptor family 52 subfamily N member 2)
- SRRM2 (serine/arginine repetitive matrix 2)
- FSAF1 (40S small subunit processome assembly factor 1)
- PPP6R3 (protein phosphatase 6 regulatory subunit 3)
- SDHAF2 (succinate dehydrogenase complex assembly factor 2)
- RBM14 (RNA binding motif protein 14)
- RFX5 (regulatory factor X5)
- IFT88 (intraflagellar transport 88)
- LEO1 (LEO1 component of Paf1/RNA polymerase II complex)
- TRAPPC12 (trafficking protein particle complex subunit 12)
- SPC25 (SPC25 component of NDC80 kinetochore complex)
- PPP6R1 (protein phosphatase 6 regulatory subunit 1)
- IWS1 (interacts with SUPT6H, CTD assembly factor 1)
- NDUFS6 (NADH:ubiquinone oxidoreductase subunit S6)
- CREB1 (cAMP responsive element binding protein 1)
- CCNB2 (cyclin B2)
- ITM2B (integral membrane protein 2B)
- CNBP (CCHC-type zinc finger nucleic acid binding protein)
- TMPO (thymopoietin)
- FIP1L1 (factor interacting with PAPOLA and CPSF1)
- GTF2E1 (general transcription factor IIE subunit 1)
- WBP11 (WW domain binding protein 11)
- SF3B5 (splicing factor 3b subunit 5)
- CCSER1 (coiled-coil serine rich protein 1)
- CHD6 (chromodomain helicase DNA binding protein 6)
- PKP2 (plakophilin 2)
- PCNP (PEST proteolytic signal containing nuclear protein)
- SART1 (spliceosome associated factor 1, recruiter of U4/U6.U5 tri-snRNP)
- CHTOP (chromatin target of PRMT1)
- KRABD3 (KRAB domain containing 3)
- PDF (peptide deformylase, mitochondrial)
- MED19 (mediator complex subunit 19)
- NIPBL (NIPBL cohesin loading factor)
- RNF25 (ring finger protein 25)
- USP39 (ubiquitin specific peptidase 39)
- ACTR6 (actin related protein 6)
- ZSWIM8 (zinc finger SWIM-type containing 8)
- NUDT1 (nudix hydrolase 1)
- DPF2 (double PHD fingers 2)
- DNAJB14 (DnaJ heat shock protein family (Hsp40) member B14)
- ABHD17B (abhydrolase domain containing 17B, depalmitoylase)
- ADCY9 (adenylate cyclase 9)
- GMEB2 (glucocorticoid modulatory element binding protein 2)
- RNF113A (ring finger protein 113A)
- FYTTD1 (forty-two-three domain containing 1)
- GGPS1 (geranylgeranyl diphosphate synthase 1)
- FCRLA (Fc receptor like A)
- CLSTN1 (calsyntenin 1)
- RGS10 (regulator of G protein signaling 10)
- UBN1 (ubinuclein 1)
- UBE2Q1 (ubiquitin conjugating enzyme E2 Q1)
- MED6 (mediator complex subunit 6)
- GGA1 (golgi associated, gamma adaptin ear containing, ARF binding protein 1)
- SMNDC1 (survival motor neuron domain containing 1)
- TMEM230 (transmembrane protein 230)
- DPY30 (dpy-30 histone methyltransferase complex regulatory subunit)
- SETD2 (SET domain containing 2, histone lysine methyltransferase)
- RPRD2 (regulation of nuclear pre-mRNA domain containing 2)
- ACAD10 (acyl-CoA dehydrogenase family member 10)
- GINS2 (GINS complex subunit 2)
- TMLHE (trimethyllysine hydroxylase, epsilon)
- LAMTOR5 (late endosomal/lysosomal adaptor, MAPK and MTOR activator 5)
- ZC3H18 (zinc finger CCCH-type containing 18)
- RPL38 (ribosomal protein L38)
- SFXN2 (sideroflexin 2)
- MBIP (MAP3K12 binding inhibitory protein 1)
- CCDC137 (coiled-coil domain containing 137)
- ARIH1 (ariadne RBR E3 ubiquitin protein ligase 1)
- DBR1 (debranching RNA lariats 1)
- SLX9 (SLX9 ribosome biogenesis factor)
- SIRT5 (sirtuin 5)
- PEX11B (peroxisomal biogenesis factor 11 beta)
- SNX5 (sorting nexin 5)
- RBM7 (RNA binding motif protein 7)
- SPTBN2 (spectrin beta, non-erythrocytic 2)
- MED27 (mediator complex subunit 27)
- DNAAF10 (dynein axonemal assembly factor 10)
- SLC38A1 (solute carrier family 38 member 1)
- NR2F6 (nuclear receptor subfamily 2 group F member 6)
- LIME1 (Lck interacting transmembrane adaptor 1)

Link: https://cellmodelpassports.sanger.ac.uk/passports/SIDM01164
